Set: lamina epithelialis mucosa
Species: Homo sapiens
Database: Harmonizome dataset TISSUES Text-mining Tissue Protein Expression Evidence Scores
Description: The layer of epithelial cells on the surface of the mucosa. (BRENDA Tissue and Enzyme Source Ontology, BTO_0003752)
Set type: tissue
Association: protein-tissue associations from automated text-mining of biomedical literature
Measurement: association by text-mining

Genes (141):
CFTR MUC5B LYZ TAC1 VIP SFTPA2 MUC7 AQP5 BPIFA1 LTF SFTPA1 MUC2 MUC4 NPS MUC19 BPIFB1 MGP MUC6 MME CLCA1 PLA2G2E CMA1 ELANE CLCN3 CALCA
KNG1 TACR1 LEF1 GCNT3 AQP3 GRP SCGB1A1 SLC4A2 FOXA3 TFF2 SLPI CAMP CTSG DMBT1 MUC1 TACR2 CHIA KCNK1 KLK1 SLC25A29 ANO1 SLC4A4 SPDEF ALB EPYC
PIP PRR4 TFF1 ATP2C1 MUC16 EDARADD KCNK5 SFTPD BPI CHRM3 CPVL CLCA4 AQP4 PCSK1 TFF3 CYSLTR2 CLCA2 RNASE7 CHIT1 CPN1 DEFB1 KRT18 NPY EGFR KCNQ1
F2RL1 GLB1 KCNN4 LECT2 ATP12A ATP4A PSMA2 CA5A BSND LPO BPIFA2 IL5 DNAH8 WNT3A CD79A CLCN6 VIPR1 IL1B CPE HNMT UNC13B DEFB103A GUSB KCNE3 TMPRSS11D
KCNQ5 STATH PIGR DEFA5 SCGN ADAM8 BRS3 KCNK6 CLCNKB DEFB103B FASLG RNASE3 CA2 TRPA1 DECR1 IL31 CHAT DCLK1 ACTB GCNT4 CA5B AKAP1 CNTLN SLC26A6 LAP3
KCNQ3 ACTG1 AGR2 EPCAM P2RY2 KCNQ4 AZGP1 WFDC2 PCSK2 PDE3A ITIH4 HRH1 MMP9 MRI1 RARS1 KCNK2
